Organism: Homo sapiens
Source: Harmonizome dataset PFOCR Pathway Figure Associations 2024
Set type: pathway
Association: protein-pathway associations extracted from figures in published literature
Measurement: association by literature curation

Genes (9):
TRPC7 TRPC4 TRPC6 ORAI2 TRPC3 ORAI1 TRPC1 STIM1 FGFR1

Gene list: PMC11012558__F3
Calcium and Neural Stem Cell Proliferation (Pathway Figure Optical Character Recognition, )
Study: PMC11012558
Link: https://pfocr.wikipathways.org/figures/PMC11012558__F3.html
